Gene list: thylakoid part
Species: Homo sapiens
Database: Harmonizome dataset COMPARTMENTS Text-mining Protein Localization Evidence Scores
Description: Any constituent part of a thylakoid, a sac-like vesicle that bears the photosynthetic pigments in photosynthetic organisms. (Gene Ontology, GO_0044436)
Set type: cellular component
Association: protein-cellular component associations from automated text-mining of biomedical literature
Measurement: association by text-mining

Genes (444):
ARPP21, BFSP2, SPX, CYP26A1, DECR1, YME1L1, TSPO, SAMHD1, MGAM, SH3TC2, FES, GPR152, CLEC3A, CLEC2B, CLEC10A, FDXR, UQCRFS1, SOD2, CAT, SMAD4, PLOD1, TXN, CPA1, ATP5PO, NME1-NME2,
BPHL, GSR, NME2, DNAH8, LGALS3BP, CPA2, PCK2, PCK1, CDSN, MED4, UNK, FBP1, MDH1, MDH2, PPOX, NOL9, CLPP, EFS, ITGA2, BLID, SNRNP40, NETO2, ATP12A, ATP4A, YJU2B,
GLUL, ATP5F1E, DNPH1, F2, PAF1, SRP54, CELSR3, RUNX1T1, AIP, SRI, GAPDH, FECH, PSCA, PC, CELA2A, LRRC25, PDSS1, SPMAP2, RPE, PERP, HTRA1, TRO, KRT86, CRYZ, BLVRB,
HSPD1, HPD, DHX9, PPP1R14A, GMPPB, PTGDR, FKBP2, HAO1, HAO2, TP53INP1, WBP1L, GUSB, TAS1R1, RHO, ANGPTL6, ALB, MANEAL, LAP3, ALDH18A1, TKT, PSD4, PXT1, AURKAIP1, CACNB4, CARS1,
TGM1, TSKU, RABGGTB, NPDC1, RPIA, FDX1, XPNPEP1, PRDX5, ZNF197, SFTPA1, INF2, CAPNS1, ZBTB48, CARS2, CLPS, PSD3, ACKR5, CLPB, COQ6, LYZ, TNFRSF11A, VKORC1, HSPA4, ADAMTS2, AVPR2,
CFH, CDIPT, PPA1, PPCS, RNH1, CDS2, SCARA3, TAB1, POGK, CDIP1, PAPSS1, MCM8, MON1A, MOSPD3, FDPS, NFU1, DHRS2, OR2AG1, CGA, PRRC2A, STOM, PSG1, PLA2G1B, NOC2L, DDX5,
CMAS, PPP1R8, SRA1, NNT, CA2, NCR3, GPANK1, SCNN1A, MN1, SLC25A3, CAMTA1, RBBP9, SMPX, GGPS1, ATP5PF, SPTA1, ME1, OVGP1, GLDC, EIF5A, ATP11A, C3orf18, G6PD, CCDC62, TCEA2,
RPS19, CTU1, AP2B1, GNAL, RPL22, CLCN2, COG8, HSPB8, IL4I1, PGK1, PRSS30P, PECR, JTB, RNASEH2A, MIDN, SHMT1, KLHL27, PGP, MB, RPS18P12, DYNLL1, PATZ1, ADRA1D, CALM3, RBSN,
CALM2, CALM1, ATP5F1B, RNF19B, SCNN1B, RPS18, ARHGEF19, KCNK1, ALLC, TYRL, CA1, CALU, NDUFA13, ME3, PIN1, FPGT, MYB, ASL, C1orf167, CSN2, APC2, HLA-DRB5, NADK, TPI1, STK16,
FLT1, FTL, LPO, LARS2, FTH1, PRAC1, PRPF40B, IGHG1, TBX15, MSRA, RHOA, PLCE1, LRP10, PDCL2, IMPACT, FCGR3B, CPEB1, HSP90AA1, HOXC6, KMT2A, PNKD, ALDOC, LRRC4C, ME2, NVL,
PGAP3, ATP6V1A, NME3, CHL1, ALDOB, PER2, PROK2, ZBTB17, PRKACB, SPIN3, MESD, NCF4, SCX, SIX2, NFYB, NME4, LHB, CNDP2, SKIC2, CFAP410, FBLIM1, CPLX1, NFYA, DRAP1, PDCL3,
GFM2, NBPF10, PPIA, ZNF79, NOD2, GSX1, SFTPB, FKBP1A, SAR1B, PIF1, CNTN3, SLC26A6, ADH1A, ATP5IF1, CPE, UBE2D4, MIPEP, CXXC5, UBE2E1, MSH2, SLC27A1, BMPR2, RPS2, FBP2, LRP5,
CYP4B1, METTL13, AP2S1, LRP4, AP1S1, PYGB, PYGL, PYGM, UBE2T, IFITM1, FEN1, MTO1, LATS1, TP63, CSNK2A1, GZMM, SSR2, APEH, HMBS, AKTIP, IDH2, AMY2A, PYCR1, UBE2L3, TRIM10,
UBE2E3, ID1, TRIM26, TALDO1, SLC30A2, UBE2C, SERPINB6, NQO2, STRBP, NAA30, COLEC12, UBE2A, LDHAL6A, RPS11, SOCS2, FKBP9, PIGN, GZMK, FKBP6, FKBP7, FKBP3, GRIK4, AP1M2, UBE2I, CCL8,
AP2M1, UBE2G2, FKBP10, GSTM1, RPL14, LDHB, NUMBL, PPIG, NPB, OSTC, GGCX, PSPH, FKBP5, SUMF2, RPS8, ENPP2, SLC25A20, NIN, LDHA, CHCHD4, DGAT2L6, PGS1, TPT1, UBE2D2, ALDOA,
UBE2N, SRRM1, HADHA, TAMALIN, USP4, UGP2, HIVEP3, HACD3, AK3, TAT, DCLRE1C, SOD1, TTR, FGD1, PDXP, IDH1, CRABP2, PPAN, TFAP2A, BCAT1, ACP1, PNLIP, PES1, FKBP4, GFER,
PNPT1, LAG3, DYRK1A, TRIM15, STT3A, SDHAF2, TBK1, COX4I1, HSD17B6, LHFPL5, UBE2K, EP400, ACE2, CASP7, REL, FLNB, CRHR1, TRIM37, ROS1, UBE2S, RPS3, THOP1, PGLS, PIGY, GPX5,
SMS, EGLN2, NT5C1A, ZNF77, SLC25A16, PRDX6, PARVA, SERPINA6, RPS14, ECI1, CEP63, GSTA3, NPEPPS, GSTA2, GSTA4, VTA1, PRODH, GSTA1, EPGN
